Structure: MSaapppa
Species: Caenorhabditis elegans
Database: WormBase anatomy annotations
Description: embryonic cell
Identifier: WBbt:0006038
Parent terms: is a embryonic cell

Genes expressed here (2):
- egl-18 (Putative transcription factor egl-18): WBPaper00004833
- elt-6 (Transcription factor elt-6): WBPaper00004833
